IFRD1 (Homo sapiens): relations recorded in MSigDB transcription factor motif sets

IFRD1 has its expression controlled by ESRRA; GTF2A1; GTF2A2; MYC; SRF.